Organism: Schizosaccharomyces pombe
Source: Gene Ontology annotations
Aspect: molecular function
Evidence codes: IBA biological aspect of ancestor; IEA electronic annotation

Genes annotated directly (1):
- tpt1: enables, IEA; IBA

GO term: tRNA 2'-phosphotransferase activity
Catalysis of the reaction: 2'-phospho-[ligated tRNA] + NAD+ = mature tRNA + ADP ribose 1'',2''-phosphate + nicotinamide + H2O. This reaction is the transfer of the splice junction 2-phosphate from ligated tRNA to NAD+ to produce ADP-ribose 1'-2' cyclic phosphate.
Identifier: GO:0000215
Parent terms: is a phosphotransferase activity, alcohol group as acceptor; is a catalytic activity, acting on a tRNA
